Gene set: PEX13
Species: Homo sapiens
Database: Harmonizome dataset Pathway Commons Protein-Protein Interactions
Description: peroxisomal biogenesis factor 13. This gene encodes a peroxisomal membrane protein that binds the type 1 peroxisomal targeting signal receptor via a SH3 domain located in the cytoplasm. Mutations and deficiencies in peroxisomal protein importing and peroxisome assembly lead to peroxisomal biogenesis disorders, an example of which is Zellweger syndrome. [provided by RefSeq, Oct 2008] (NCBI Entrez Gene Database, 5194)
Link: http://www.ncbi.nlm.nih.gov/gene/5194
Set type: interacting protein
Association: protein-protein associations from low-throughput or high-throughput protein-protein interaction data
Measurement: association by data aggregation

Genes (67):
TTC1, TCP11L1, IQGAP1, HNF4A, TUBB2B, LRPPRC, ECI2, CCT4, TUBB6, ARHGEF2, GSTK1, PEX3, PEX12, FAR1, IMPDH2, DNM2, PEX16, MAP2K2, CCT7, PEX10, TUBB8, PEX19, DYNC1H1, TUBG2, UBC,
TUBB4A, HSD17B4, HSDL2, PEX1, KIF11, IQGAP2, ECH1, TUBA1A, PEX7, EHHADH, TUBB, DCTN1, DNM1L, TCP1, CCT5, CNP, TUBB4B, TUBA1B, LONP2, HNF1A, TUBB3, GNPAT, AGPS, ABCD3, CCT8,
PEX14, PECR, TUBA4A, TUBB2A, GRB2, CCT6A, TYSND1, DHRS4, CRAT, ACOT8, CNOT1, DYNC2H1, PEX5, PEX2, ATAD1, ACOX1, CCT2
